Gene set: TOLEDO HAEMATOPOIETIC AND LYMPHOID TISSUE
Species: Homo sapiens
Database: Enrichr library Cancer Cell Line Encyclopedia
Set type: genes highly expressed in a cancer cell line relative to other lines
Resource: https://portals.broadinstitute.org/ccle/home

Genes (168):
HELQ, LOC100505735, GAB3, TCL1A, VPREB1, MS4A1, GTF2A2, MAPKBP1, IGLV2-14, CAGE1, HIGD1B, ZNF70, VPREB3, MMAA, BMP3, LOC653160, MPEG1, AFF2, TTC7A, LOC100506403, RUBCNL, LDLRAD4, ZNF236, CCDC191, CD72,
TMEM131L, KICS2, CDH20, ALKAL2, ICOSLG, LOC554201, LRTM3, PRSS55, BACH2, ZNF479, ZNF92, SNORA68, ZNF385B, CLEC2D, SNX22, TTC21A, LOC100128751, KLRC4, RGS16, MRPS18C, SASH3, TAS2R9, RRN3P2, EPM2A, URB2,
KCNA3, RFPL3S, WDFY4, C9ORF38, LCN8, CDHR3, NIBAN3, RAG1, NXNL2, CLEC4A, FCRL1, HEY2, RACGAP1P1, GPR22, SPIB, IL17RE, LOC100505549, LIMD2, CEMP1, C12orf42, C1orf220, USP49, GPR83, HSPA6, CD38,
BEST3, TRIM61, IL16, MRO, TLR7, KMO, ZBTB33, FLT1, BCL2L11, FCN2, KCNJ12, CLECL1, CD79A, CD19, GCSAM, FCRLA, ZNF672, TIFA, GRAP, RAG2, LOC100506425, RASGRP2, RGS1, PSMA8, TASL,
GPR18, MYLK3, CIITA, ELK4, TCL1B, KLHL34, PLD4, TNFRSF13B, LOC79015, CYBB, BCL2, JCHAIN, LOC100288432, NSMCE1, ZNF696, IGLL3P, CD79B, ZNF101, WNT16, DNASE1L3, NEBL, NRF1, PCDH9, SH3TC1, OR7A17,
XPNPEP2, BANK1, MINAR1, C10orf71, H2BC14, ATXN7L1, VAMP4, SCARA5, ASXL1, CUX2, LOC100652917, P2RY10, IGLV3-25, UCP3, SIT1, C2CD3, IRGC, IKZF2, IGLL1, ABHD15, ELAPOR1, FANCB, CCR7, NCKAP1L, CYP2C8,
LOC100130458, ZBTB37, TSHR, PARP15, CCDC141, BAHCC1, ENAM, S1PR4, AFF3, KLHL11, DHX9, DTX1, UMODL1, TAF5L, BTK, OMD, LOC100506405, IFNLR1
